Organism: Rattus norvegicus
Source: Rat Genome Database disease ontology annotations
Evidence codes: IDA direct assay; IEP expression pattern

Genes annotated directly (4):
- Serpine1 (serpin family E member 1): IEP PMID:26419644 | treatment, IDA PMID:26790972
- Il17f (interleukin 17F): treatment, IEP PMID:31281407
- Ezh2 (enhancer of zeste 2 polycomb repressive complex 2 subunit): IEP PMID:27690696
- Sdha (succinate dehydrogenase complex flavoprotein subunit A): IEP PMID:22569713

Disease: Peritoneal Adhesions
Pathological processes consisting of the union of the opposing surfaces of a wound or irritated areas in the peritoneum.
Identifier: DOID:9006014
Synonyms: peritoneal adhesion
Parent terms: is a Tissue Adhesions
